# PMC7299312-pgen.1008601.s013.xlsx-Up E2 NUP EndoI Endo IV-Unnamed 1

Organism: Homo sapiens
Source: Enrichr library Rummagene signatures
Set type: gene sets mined from supplementary tables of open-access papers
Resource: https://rummagene.com/

Labelled up (26):
ABCG2, EPHA5, ROR2, NR4A2, TMEM255B, MCC, OLFML2B, FBLN2, ACTC1, SLC18A2, MFSD6, TENT5A, RETREG1, PPM1K, RSPO1, CRISPLD2, SVIL, PMP22, RHOF, DIAPH3, SPON1, FOSL2, FBXO32, SLC2A1, AHNAK2,
SLC7A11

Study: PMC7299312
